Gene set: hsa-miR-509-3p
Species: Homo sapiens
Database: Enrichr library TargetScan microRNA 2017
Set type: predicted targets of a microRNA
Resource: http://www.targetscan.org/

Genes (1388):
ABCB10, ABITRAM, ABL2, ABLIM1, ACADSB, ACP3, ACSL6, ACVR2A, ADAM10, ADAMTS2, ADAP2, ADARB2, ADD2, ADGRA2, ADGRG3, ADH1B, ADIPOQ, ADPRS, ADRA1A, AGFG2, AHCYL1, AHCYL2, AHRR, AICDA, ALDOB,
ALG13, ALG9, ALPK3, AMBRA1, AMOT, AMOTL1, ANGPTL1, ANK3, ANKEF1, ANKH, ANKRD23, ANKRD34B, ANKRD40, ANKRD53, ANKS1A, ANO3, ANO5, ANO6, AOC3, AP5S1, AP5Z1, APLNR, APOBEC2, APOBEC3F, APOD,
APOL4, APOL6, APPL1, ARAF, ARAP2, ARB2A, ARC, ARF3, ARHGAP1, ARHGAP23, ARHGAP28, ARHGAP29, ARHGAP31, ARHGEF15, ARHGEF16, ARHGEF28, ARHGEF7, ARHGEF9, ARID1A, ARID1B, ARID3B, ARID5B, ARK2C, ARMCX6, ARPC5,
ARRB2, ASB7, ASCL1, ASH2L, ASPH, ASPHD2, ASPM, ASTN1, ATG12, ATG4A, ATG7, ATM, ATP10D, ATP11A, ATP11C, ATP13A4, ATP1B4, ATP5MF-PTCD1, ATP5MG, ATP6V0A1, ATP6V1A, ATP6V1C1, ATP6V1C2, ATP6V1G2, ATXN1,
ATXN3, ATXN7, B4GALNT2, BACE1, BAG5, BAZ2A, BBOF1, BCAP29, BCAR1, BCAT1, BCL11B, BCL2, BCL2L15, BDH2, BDKRB2, BEND6, BEST1, BHMT2, BLTP3A, BMPR2, BORCS7, BORCS8, BRDT, BRPF3, BRWD1,
BRWD3, BTBD7, BTN3A1, C10orf67, C12orf43, C16orf95, C17orf100, C1orf56, C1QTNF1, C22orf46P, C2CD4A, C2orf68, C4orf46, C9orf152, CACNA1C, CACNA2D4, CACNB4, CACUL1, CADPS, CALB1, CALCR, CALCRL, CALU, CAMK2A, CAMKK1,
CAVIN4, CBL, CBX5, CCDC148, CCDC186, CCDC34, CCKBR, CCNG2, CCNJ, CCNY, CCPG1, CCR1, CCSER2, CCT5, CD164, CD209, CD28, CD300LD-AS1, CD84, CD96, CDCA7, CDHR3, CDK17, CDK2, CDK6,
CDON, CDYL2, CEACAM1, CEACAM7, CELF1, CENPN, CEP104, CEP128, CERS3, CERT1, CES3, CFAP73, CFTR, CGNL1, CHCHD6, CHD9, CHIC1, CHRAC1, CHRNB4, CHTF8, CIAO1, CISD2, CLDN12, CLDN19, CLDN22,
CLEC2B, CLEC3A, CLIP1, CLIP3, CLN5, CLU, CLXN, CMTM6, CNGB3, CNKSR2, CNKSR3, CNNM1, CNTN2, CNTNAP2, COCH, COG5, COG6, COL11A2, COL6A1, COLEC12, COMMD7, COX10, COX15, COX19, CPD,
CRABP1, CRBN, CREB1, CREBRF, CRIM1, CRISP3, CRK, CRYGS, CSGALNACT2, CSMD1, CSNK1D, CSRNP2, CSRNP3, CSTF3, CTHRC1, CTNNA2, CTNND1, CTSC, CTSO, CUL5, CUX1, CXCL12, CYLD, CYP1B1, CYP4X1,
DAGLA, DAPK2, DAZ1, DAZ2, DAZ3, DAZ4, DAZL, DBT, DCAF11, DCAF4L1, DCLK1, DCP1A, DCTN3, DCUN1D1, DCX, DDAH1, DECR2, DEDD, DEFB125, DENND1B, DENND2B, DENND2C, DENND5A, DENND6A, DEPDC7,
DEPP1, DESI2, DGKE, DHDDS, DHRS12, DIABLO, DIDO1, DIO2, DIP2B, DIPK1A, DIRAS2, DLG3, DMAC2, DMGDH, DMRT3, DNAI4, DNAJC10, DNAJC16, DNAJC8, DOCK2, DOCK3, DOCK4, DOCK8, DOCK9, DRAM2,
DRC8, DSCAML1, DSG4, DST, DYNC2LI1, DYNLRB1, DYRK2, DZIP1, EDNRB, EEPD1, EFHC1, EFNA5, EFR3B, EGFR, EHD3, EID2, EIF1AD, EIF3A, EIF4E, EIF4G3, ELAPOR2, ELAVL1, ELAVL4, ELF3, ELK4,
EMB, EMCN, EN2, ENAH, ENO4, ENPP1, ENPP2, ENPP6, ENTPD1, ENTPD3, ENTPD7, ENTREP2, EPCAM, EPHA1, EPHA3, EPHA5, ERLIN2, ERP44, ESRRB, ESRRG, ETNK2, ETS1, ETV5, EXPH5, EXTL1,
EYS, F2, F2RL1, F9, FAM161A, FAM163A, FAM169A, FAM199X, FAM20C, FAM218A, FAM219A, FAM78A, FAM89A, FAT4, FBLN1, FBN1, FBXL18, FBXL5, FBXL7, FBXO27, FBXO32, FBXO44, FCAMR, FCAR, FCGR2A,
FCGR2C, FCRL5, FECH, FEM1A, FGD6, FGF18, FGF5, FHIP2A, FKBP5, FLG2, FLI1, FLRT2, FLT1, FLVCR1, FLYWCH1, FMN1, FN3K, FOSB, FOXC1, FOXF1, FOXL2NB, FOXM1, FREM2, FRMD4A, FSTL4,
FUT4, FXN, FYN, FZD3, FZD5, FZD6, FZD7, GAB1, GAB3, GABARAPL2, GABRG3, GABRP, GAD1, GALNT10, GALNT13, GALNT15, GARRE1, GAS7, GATAD2B, GBF1, GCSAML, GDAP1, GDAP2, GFOD1, GFRA1,
GGA2, GGACT, GGN, GIMAP1, GIPC3, GJB6, GLI3, GLIS3, GLOD4, GLYATL2, GNA13, GNAI3, GNAO1, GNAT1, GNB4, GNPTAB, GNRHR, GOLGA6C, GOLGA6L1, GOLGA6L10, GOLGA6L6, GOLGA6L9, GOLPH3, GOSR1, GOSR2,
GPA33, GPC6, GPD2, GPHA2, GPKOW, GPLD1, GPM6B, GPR108, GPR158, GPR180, GPR26, GRIA4, GRID1, GRIK3, GRIP2, GRM5, GSTO2, GTF2I, GTF3C2, GTPBP1, GXYLT1, H1-0, HABP4, HAO1, HCN1,
HDAC5, HDAC9, HELZ, HEMK2, HERC4, HES2, HHLA1, HIF3A, HIP1, HIPK2, HLA-A, HLA-DOA, HLA-DPB1, HLA-G, HLF, HMBS, HNMT, HOXA1, HOXC13, HOXC9, HS3ST3A1, HSDL2, HTATIP2, IAH1, IBA57,
ICA1L, IDO2, IER5L, IGF1, IGF2BP1, IGF2BP2, IGSF1, IKZF1, IL13RA1, IL15, IL1A, IL23R, IL2RB, IL33R, IMMT, ING1, INHBA, INPPL1, INSIG1, INSM1, INTS10, IPMK, IPO5, IRAK3, IRF1,
IRF8, ISY1, ITGAV, ITIH5, ITPR1, ITPR2, JADE1, JAG1, KAAG1, KALRN, KANK2, KAT6B, KATNAL1, KATNBL1, KBTBD11, KCMF1, KCNA6, KCNC1, KCNJ1, KCNJ10, KCNJ16, KCNJ3, KCNJ5, KCNK10, KCNMA1,
KCNQ3, KCNQ5, KCNS2, KCTD20, KCTD6, KDF1, KDM1B, KHNYN, KIAA0408, KIAA0825, KIAA1143, KIAA1210, KIAA1328, KIAA1755, KIF13B, KIF16B, KIF1B, KIF3B, KIF3C, KIF5C, KITLG, KLF6, KLF8, KLHDC10, KLHDC8A,
KLHL4, KLHL42, KLHL5, KLHL7, KLK7, KNCN, KNDC1, KPNA4, KSR1, KSR2, L3MBTL1, LAIR1, LAMA5, LAMTOR3, LARP4, LASP1, LCORL, LCP1, LDLR, LGALS8, LGR4, LHX6, LIFR, LILRA1, LIMD1,
LMAN2L, LONP2, LOXL4, LPGAT1, LPXN, LRAT, LRIG1, LRP8, LRRC1, LRRC15, LRRC3, LRRC75A, LRRTM1, LRRTM2, LRRTM3, LSAMP, LTBP2, LYNX1, LYRM7, LYSMD3, MACF1, MAGEB2, MAGEB6, MAN2B2, MAOA,
MAP1LC3B, MAP2, MAP3K1, MAP3K13, MAP3K15, MAP3K2, MAP3K8, MAPK1IP1L, MAPT, MARCHF4, MARK4, MARVELD3, MASP1, MAST4, MAT2A, MAVS, MBD2, MBD5, MBOAT1, MBOAT2, MC2R, MCC, MCFD2, MCM8, MCOLN2,
MDGA1, MDH1B, MECP2, MED14, MEF2A, MEF2C, MEGF6, MEIS1, MET, METTL8, METTL9, MEX3C, MEX3D, MFAP3, MFAP5, MFSD12, MGLL, MIB1, MIEF1, MIEF2, MIR646HG, MKNK2, MKX, MLF1, MLKL,
MMD2, MMGT1, MOB3B, MORC3, MPEG1, MPIG6B, MPV17L2, MRO, MROH6, MRPL22, MRTFB, MS4A10, MS4A3, MSANTD2, MSL1, MTCL3, MTF1, MTMR3, MTMR6, MTNAP1, MTSS1, MUC7, MXD1, MXD3, MYLIP,
MYNN, MYO10, MYO1D, MYO5B, MYOCD, MYORG, MYPN, NAA30, NADK, NAP1L5, NAV1, NAV2, NCALD, NCOA2, NECAB1, NECAP1, NEGR1, NEO1, NETO2, NEURL1, NEURL1B, NEUROD4, NFIB, NFRKB, NHLRC2,
NHSL1, NICN1, NIFK, NKAIN1, NKAPD1, NKD1, NKX3-2, NLK, NME4, NMT2, NMUR1, NOL6, NOTCH1, NOTCH2, NOX5, NPAS2, NPC1, NPTXR, NR1D2, NRIP2, NRN1, NSD1, NSD3, NSG2, NSL1,
NSUN7, NT5DC1, NTM, NTN5, NTRK2, NTRK3, NUDT16, NUDT19, NUDT21, NUFIP2, NUP43, NWD2, NXPE1, NXPH1, OAS3, OLR1, ONECUT2, OPRK1, OR2L13, OR51B5, OSBP, OSBPL11, OSCAR, OSTC, OTULIN,
OTULINL, OTX2, OXER1, OXGR1, P2RY13, PAG1, PANK1, PAPPA, PAQR9, PARD3B, PARP11, PARP9, PARVA, PATL1, PAX6, PAX7, PBLD, PBX2, PBX3, PCBP2, PCDH19, PCDH7, PCDH8, PCDHA1, PCDHA10,
PCDHA11, PCDHA12, PCDHA13, PCDHA2, PCDHA3, PCDHA4, PCDHA5, PCDHA6, PCDHA7, PCDHA8, PCDHA9, PCDHAC1, PCDHAC2, PCDHB13, PCDHGA1, PCDHGA10, PCDHGA11, PCDHGA12, PCDHGA2, PCDHGA3, PCDHGA4, PCDHGA5, PCDHGA6, PCDHGA7, PCDHGA8,
PCDHGA9, PCDHGB1, PCDHGB2, PCDHGB3, PCDHGB4, PCDHGB5, PCDHGB6, PCDHGB7, PCDHGC3, PCDHGC4, PCDHGC5, PDAP1, PDCD6IP, PDE5A, PDGFA, PDLIM1, PDLIM3, PDXP, PDZD2, PECR, PEG3, PELI2, PELO, PER3, PFKFB2,
PGM1, PGM3, PGPEP1, PHACTR2, PHAX, PHC1, PHF20L1, PHF24, PHLPP2, PIK3AP1, PIK3C2A, PIP5K1B, PIRT, PISD, PITPNA, PITPNM3, PJA1, PKIA, PKM, PKNOX2, PKP1, PLA2G4C, PLAC4, PLEKHA7, PLEKHA8,
PLEKHB1, PLEKHM3, PLGRKT, PLOD1, PLP1, PLP2, PLS3, PLXNA2, PML, PMP2, PNPO, POF1B, POGLUT1, POLK, POLR3H, POLR3K, POU2F1, PPIL2, PPM1A, PPM1H, PPP1R12B, PPP1R9A, PPP2R3A, PPP2R5C, PPP3R2,
PRDM2, PRH2, PRICKLE2, PRKAB2, PRKACB, PRKCG, PRKCH, PRKG2, PRLR, PRMT2, PRMT5, PROK1, PRR15L, PRRX1, PRTG, PRUNE1, PSD3, PSEN1, PSKH1, PSMB1, PSME3IP1, PTCD1, PTCHD4, PTDSS1, PTEN,
PTGER3, PTPN13, PTPN22, PTPN7, PTPRD, PTPRF, PTPRT, PTX3, PURB, PVR, PXMP2, QKI, QTRT2, RAB11FIP4, RAB27B, RAB2A, RAB2B, RAB3B, RAB3D, RAB5C, RABL2A, RABL2B, RAC1, RAD51B, RAD9A,
RAI14, RALGPS1, RAP1GAP2, RAP1GDS1, RAP2A, RASSF3, RASSF5, RAVER1, RBMS2, RBMY1A1, RBMY1B, RBMY1D, RBMY1E, RBMY1F, RBMY1J, RC3H1, RCAN1, RCHY1, RDH16, REXO1L1P, RFC3, RFFL, RFX5, RFX7, RGPD1,
RGS5, RGS9BP, RHOBTB1, RHOBTB3, RIOK2, RIOX2, RND2, RNF103, RNF128, RNF13, RNF130, RNF150, RNF180, RNF182, RNF4, RNF40, RORA, RPAP2, RPL10, RPRD1A, RPS24, RPS6KA1, RPS6KL1, RSPH3, RTF1,
RTL6, RUNX1, RUNX3, RUSF1, RXRA, RYBP, RYR2, S100A7A, SAP30L, SARM1, SBNO1, SC5D, SCAMP5, SCG3, SCML4, SCN2B, SCN5A, SCP2, SCUBE2, SCUBE3, SDC3, SDHC, SDR9C7, SEC14L3, SEC14L5,
SEC62, SELENOI, SELENOT, SEMA3A, SEMA5A, SEPSECS, SEPTIN6, SERINC2, SERPINB8, SERPINB9, SERPIND1, SERTAD1, SF3B4, SFMBT1, SFPQ, SGCB, SGSM1, SH3BP4, SH3PXD2A, SH3PXD2B, SH3TC2, SHISA3, SHISA6, SHPK, SHROOM3,
SIAH3, SIPA1L2, SLC12A6, SLC16A2, SLC19A4P, SLC1A2, SLC22A11, SLC22A3, SLC22A4, SLC24A3, SLC25A15, SLC25A4, SLC25A44, SLC26A2, SLC26A9, SLC2A10, SLC2A13, SLC31A1, SLC35A2, SLC35B4, SLC35C1, SLC35F1, SLC36A1, SLC37A2, SLC37A3,
SLC39A8, SLC41A1, SLC41A2, SLC44A1, SLC44A5, SLC46A1, SLC47A1, SLC4A4, SLC6A3, SLC6A6, SLC7A11, SLC7A2, SLC7A6, SLC8A1, SLC9A1, SLCO1A2, SMAD2, SMC1A, SMCO1, SMCR8, SMG6, SMPD3, SNAI3, SNAP91, SNCB,
SNPH, SNRNP48, SNX13, SNX21, SNX27, SNX29, SNX6, SOAT1, SOCS6, SORD, SORL1, SOWAHA, SOX2, SOX3, SOX9, SP7, SPAG11B, SPAG9, SPARC, SPAST, SPATA33, SPATS2L, SPHK2, SPIB, SPIN3,
SPIRE1, SPOCK1, SPRED2, SPRY4, SPRYD7, SPTBN1, SPTY2D1, SRGAP3, SRR, SRXN1, SSBP3, SSBP4, SSH1, SSH2, SSPN, SSX2IP, ST3GAL2, ST3GAL3, ST6GAL1, ST6GALNAC6, ST7L, ST8SIA1, ST8SIA3, STAC, STBD1,
STEAP2, STIMATE, STK17B, STMN2, STN1, STOM, STRIP2, STRN, STX11, STX17, STX1B, STX3, STXBP5L, SUB1, SULF1, SUMO3, SUPT16H, SV2B, SVOP, SWI5, SWSAP1, SYNDIG1, SYNE2, SYNJ1, SYNJ2BP,
SYNPO2, SYNRG, SYS1, SYT4, SYT5, SYTL5, TAF1C, TAL1, TAOK3, TBC1D14, TBC1D25, TBC1D28, TCAIM, TCEAL9, TCF7L2, TCHHL1, TCP10L2, TDRD6, TENT4B, TENT5C, TESMIN, TET1, TFEC, TGFA, TGOLN2,
TH, THRB, TIGAR, TIMM10B, TIMM8A, TIMP3, TJAP1, TK2, TLCD3A, TLK2, TLL2, TM4SF1, TMBIM6, TMC5, TMCO4, TMEM143, TMEM164, TMEM185A, TMEM231, TMEM248, TMEM37, TMEM50B, TMEM64, TMEM79, TMEM95,
TMOD1, TMOD2, TMOD3, TMPRSS11E, TNFRSF8, TNNI1, TNS1, TNS4, TOB2, TP53INP1, TP53RK, TPCN1, TPM3, TPMT, TPP1, TPPP, TRAPPC6B, TRIM13, TRIM14, TRIM33, TRIM44, TRIM55, TRIM58, TRIO, TRIP6,
TRIQK, TRMT13, TRMT2B, TRMT9B, TRPA1, TSPAN10, TSPAN11, TSPAN9, TSPEAR, TTC14, TTC17, TTC9, TTLL4, TTLL5, TUBB2B, TULP3, TVP23B, TVP23C, TWIST1, TXLNA, TYRP1, U2SURP, UBE2NL, UBE2QL1, UBL4A,
UBN1, UBN2, UBR7, UBXN2B, UNC13B, UNC45B, UPP2, USP12, USP27X, USP30, USP38, USP42, USP46, USP47, UST, UTP25, VAPA, VAX1, VEZF1, VGLL4, VIPR1, VKORC1L1, VPS26B, VPS36, VSIG1,
VSIG10, WDR38, WDR5B, WFDC5, WLS, WNK1, WNT4, WTIP, XIAP, XKR4, XPR1, XRRA1, XYLT1, YAP1, YES1, ZBTB10, ZBTB24, ZBTB4, ZBTB41, ZBTB6, ZBTB8A, ZC3H11A, ZC4H2, ZCCHC10, ZCCHC13,
ZDHHC15, ZDHHC3, ZDHHC7, ZFAND3, ZFAND5, ZFP91, ZFX, ZFYVE28, ZIC3, ZMAT3, ZMIZ1, ZMYM2, ZMYM3, ZMYM4, ZNF107, ZNF117, ZNF135, ZNF155, ZNF208, ZNF212, ZNF213, ZNF236, ZNF24, ZNF28, ZNF282,
ZNF322, ZNF33A, ZNF33B, ZNF345, ZNF365, ZNF366, ZNF407, ZNF423, ZNF445, ZNF460, ZNF468, ZNF471, ZNF480, ZNF485, ZNF493, ZNF518B, ZNF536, ZNF555, ZNF557, ZNF558, ZNF572, ZNF577, ZNF583, ZNF587, ZNF625,
ZNF627, ZNF629, ZNF641, ZNF684, ZNF704, ZNF710, ZNF777, ZNF81, ZNF92, ZRANB1, ZSWIM5, ZXDB, ZYG11B
